Pathway: Glycogenosis, Type IB
Species: Mus musculus
Database: PathWhiz, Enrichment Map gene sets
Identifier: PW121893
Note: members projected from human orthologs

Genes (18):
Aldob, Bpgm, Cad, Eno1b, Fbp2, G6pc3, Galm, Gapdhs, Gpi1, Hk1, Mdh2, Mpc1, Pank4, Pck2, Pgam1, Slc25a18, Slc2a13, Tpi1
